Organism: Homo sapiens
Source: Enrichr library PFOCR Pathways 2023
Set type: genes read from a pathway figure of a published paper
Resource: https://pfocr.wikipathways.org/

Genes (21):
- H2-BL
- H2-K1
- TYK2 (tyrosine kinase 2)
- H2-Q2
- CLEC10A (C-type lectin domain containing 10A)
- H2-D1
- GM8909
- H2-Q7
- DMBT1 (deleted in malignant brain tumors 1)
- LILRB4B
- LILRB4 (leukocyte immunoglobulin like receptor B4)
- H2-Q4
- CTSZ (cathepsin Z)
- MGL2
- GM10499
- LILRB4A
- CTSE (cathepsin E)
- H2-Q6
- HLA-A (major histocompatibility complex, class I, A)
- H2-Q1
- H2-Q10

Set: PMC5425951 F2
Study: PMC5425951
